# acylglycerol kinase activity

Organism: Bos taurus
Source: Gene Ontology annotations
Aspect: molecular function
Evidence codes: IEA electronic annotation

Catalysis of the reaction: ATP + acylglycerol = ADP + acyl-sn-glycerol 3-phosphate.

Genes annotated directly (2):
- DGKA (diacylglycerol kinase alpha): enables, IEA
- AGK (acylglycerol kinase): enables, IEA

Identifier: GO:0047620
Parent terms: is a kinase activity; is a phosphotransferase activity, alcohol group as acceptor
